GO term: clustering of voltage-gated calcium channels
Species: Homo sapiens
Database: Gene Ontology annotations
Description: The process in which voltage-gated calcium channels become localized together in high densities.
Identifier: GO:0070073
Synonyms: clustering of voltage gated calcium channels; clustering of voltage-dependent calcium channels; voltage-gated calcium channel clustering
Parent terms: is a neuronal ion channel clustering
Aspect: biological process
Evidence codes: ISS sequence or structural similarity

Genes annotated directly (1):
- LRRC7 (leucine rich repeat containing 7): involved in, ISS
